Organism: Homo sapiens
Source: miEAA, miRPathDB GO Biological process mature

microRNAs (5):
- hsa-miR-17-5p
- hsa-miR-182-5p
- hsa-miR-199a-3p
- hsa-miR-205-5p
- hsa-miR-21-5p

microRNA set: p38MAPK cascade
